UDP-glycosyltransferase activity
Homo sapiens, Harmonizome dataset GO Molecular Function Annotations 2023

Catalysis of the transfer of a glycosyl group from a UDP-sugar to a small hydrophobic molecule. (Gene Ontology, GO_0008194)

Link: http://amigo.geneontology.org/amigo/term/GO:0008194
Set type: molecular function
Association: gene-molecular function associations from curated gene annotations
Measurement: association by literature curation

Genes (62):
- A4GALT (alpha 1,4-galactosyltransferase (P1PK blood group))
- A4GNT (alpha-1,4-N-acetylglucosaminyltransferase)
- B3GALNT2 (beta-1,3-N-acetylgalactosaminyltransferase 2)
- B3GALT6 (beta-1,3-galactosyltransferase 6)
- B3GAT3 (beta-1,3-glucuronyltransferase 3)
- B3GLCT (beta 3-glucosyltransferase)
- B3GNT1
- B3GNT7 (UDP-GlcNAc:betaGal beta-1,3-N-acetylglucosaminyltransferase 7)
- B4GALNT2 (beta-1,4-N-acetyl-galactosaminyltransferase 2 (SID blood group))
- B4GALNT3 (beta-1,4-N-acetyl-galactosaminyltransferase 3)
- B4GALNT4 (beta-1,4-N-acetyl-galactosaminyltransferase 4)
- B4GALT1 (beta-1,4-galactosyltransferase 1)
- B4GALT4 (beta-1,4-galactosyltransferase 4)
- CSGALNACT1 (chondroitin sulfate N-acetylgalactosaminyltransferase 1)
- CSGALNACT2 (chondroitin sulfate N-acetylgalactosaminyltransferase 2)
- EXT1 (exostosin glycosyltransferase 1)
- EXT2 (exostosin glycosyltransferase 2)
- EXTL1 (exostosin like glycosyltransferase 1)
- GCNT2 (glucosaminyl (N-acetyl) transferase 2 (I blood group))
- GCNT3 (glucosaminyl (N-acetyl) transferase 3, mucin type)
- GCNT4 (glucosaminyl (N-acetyl) transferase 4)
- GCNT7 (glucosaminyl (N-acetyl) transferase family member 7)
- GXYLT1 (glucoside xylosyltransferase 1)
- GXYLT2 (glucoside xylosyltransferase 2)
- HAS1 (hyaluronan synthase 1)
- HAS2 (hyaluronan synthase 2)
- HAS3 (hyaluronan synthase 3)
- HEXA (hexosaminidase subunit alpha)
- HEXB (hexosaminidase subunit beta)
- HYAL1 (hyaluronidase 1)
- LARGE1 (LARGE xylosyl- and glucuronyltransferase 1)
- LARGE2 (LARGE xylosyl- and glucuronyltransferase 2)
- MGAT1 (alpha-1,3-mannosyl-glycoprotein 2-beta-N-acetylglucosaminyltransferase)
- MGAT4A (alpha-1,3-mannosyl-glycoprotein 4-beta-N-acetylglucosaminyltransferase A)
- MGAT4B (alpha-1,3-mannosyl-glycoprotein 4-beta-N-acetylglucosaminyltransferase B)
- MGAT4C (MGAT4 family member C)
- MGAT4D (MGAT4 family member D)
- OGT (O-linked N-acetylglucosamine (GlcNAc) transferase)
- PIGA (phosphatidylinositol glycan anchor biosynthesis class A)
- POGLUT1 (protein O-glucosyltransferase 1)
- POGLUT2 (protein O-glucosyltransferase 2)
- POGLUT3 (protein O-glucosyltransferase 3)
- POMGNT1 (protein O-linked mannose N-acetylglucosaminyltransferase 1 (beta 1,2-))
- POMGNT2 (protein O-linked mannose N-acetylglucosaminyltransferase 2 (beta 1,4-))
- UGT1A10 (UDP glucuronosyltransferase family 1 member A10)
- UGT1A4 (UDP glucuronosyltransferase family 1 member A4)
- UGT1A6 (UDP glucuronosyltransferase family 1 member A6)
- UGT1A7 (UDP glucuronosyltransferase family 1 member A7)
- UGT1A8 (UDP glucuronosyltransferase family 1 member A8)
- UGT1A9 (UDP glucuronosyltransferase family 1 member A9)
- UGT2A1 (UDP glucuronosyltransferase family 2 member A1 complex locus)
- UGT2A2 (UDP glucuronosyltransferase family 2 member A2)
- UGT2A3 (UDP glucuronosyltransferase family 2 member A3)
- UGT2B10 (UDP glucuronosyltransferase family 2 member B10)
- UGT2B15 (UDP glucuronosyltransferase family 2 member B15)
- UGT2B17 (UDP glucuronosyltransferase family 2 member B17)
- UGT2B28 (UDP glucuronosyltransferase family 2 member B28)
- UGT2B4 (UDP glucuronosyltransferase family 2 member B4)
- UGT2B7 (UDP glucuronosyltransferase family 2 member B7)
- UGT3A1 (UDP glycosyltransferase family 3 member A1)
- UGT3A2 (UDP glycosyltransferase family 3 member A2)
- XXYLT1 (xyloside xylosyltransferase 1)
